familial renal glucosuria
Danio rerio, Alliance of Genome Resources disease annotations

A renal glycosuria that has material basis in homozygous, compound heterozygous, or heterozygous mutation in the SLC5A2 gene on chromosome 16p11.2.

Identifier: DOID:0070613
Synonyms: familial renal glycosuria; FRG; hereditary renal glycosuria; SGLT2 deficiency; SLC5A2-RELATED CONDITION
Parent terms: is a autosomal dominant disease; is a autosomal recessive disease; is a renal glycosuria
Evidence codes: IEA electronic annotation

Associated genes (1):
- slc5a2 (solute carrier family 5 member 2): implicated via orthology, IEA based on SLC5A2 (Hsa)
